Organism: Mus musculus
Source: Mouse Genome Informatics, Mammalian Phenotype annotations of single-gene genotypes

Genes whose perturbation gives this phenotype (1):
- Foxi1 (forkhead box I1): Foxi1<tm1Sven>/Foxi1<tm1Sven> PMID:12642503

Phenotype: dilated posterior semicircular canal
stretched or widened aperture of the luminal space of the posterior semicircular canal
Identifier: MP:0006016
Synonyms: dilated posterior semicircular canals; posterior semicircular canal dilation
Parent terms: is a abnormal posterior semicircular canal morphology
